PBX2
Homo sapiens, miEAA, NPInter precursor

microRNAs (3):
hsa-mir-222 hsa-mir-98 hsa-mir-181d
